Organism: Homo sapiens
Source: Enrichr library Rummagene transcription factors
Set type: gene sets mined from supplementary tables of open-access papers
Resource: https://rummagene.com/

Genes (222):
ADI1, AGL, AIMP1, ALYREF, ANXA2, ANXA2P2, ANXA7, ARPC1B, ARPC5, ATAD3A, ATAD3B, ATAD3C, ATOX1, BID, BOLA3, CALB1, CAPN2, CAPNS1, CCDC50, CCM2, CD44, CD55, CD83, CD9, CDKN2A,
CDV3, CHCHD10, CHMP4B, CHMP4BP1, CHN1, CHPT1, CHST2, CLPTM1L, COMTD1, COPS9, COX14, CTSC, CYTL1, DAZAP1, DCPH1, DDX18, DDX21, DEF8, DENR, DFFA, DNAJC19, DNAJC2, DPYSL3, DUS1L, DYNC1I1,
EBNA1BP2, EIF3B, ELP5, EMP3, ENTR1, ESRRA, EZR, F3, FAM174C, FDX1, FER, FERMT1, FEZ2, FGF12, FHL2, FRAT2, FXYD5, GAL, GLRX5, GNB1, GNG4, GNPNAT1, GPATCH4, GRPEL1, GSN,
GSPT1, GTF2A2, HDGF, HEBP2, HMCES, HPGD, HSBP1L1, HTATIP2, IFI27, IFI27L1, IFI27L2, IFRD2, IMP4, IMPDH1, ISOC2, ITGB1BP1, ITM2B, JTB, KRT8, L1TD1, LAMA4, LIM2, LMNA, LSM10, LYAR,
LYPLA1, MAD2L2, MAP2K2, MCRIP2, MCTS1, MCUB, MCUR1, MFF, MGLL, MKKS, MRAS, MRPL19, MRPL34, MRPL4, MRPL41, MRPS12, MRPS16, MRPS2, MRPS23, MRPS25, MT1X, MT2A, MTDH, NAA11, NAXE,
NDUFA12, NDUFAF4, NDUFAF8, NDUFC1, NMB, NOP16, NPSR1, NSG1, NUDT1, OAZ2, PARVB, PAWR, PCSK9, PDCD2, PDPN, PGP, PIMREG, PLAAT3, PLEKHB2, PLLP, PLP2, PLSCR1, PNKD, POLE4, POLR2I,
POLR2L, PPP1R14B, PRELID3B, PRSS12, PSMB8, PSMG3, PTP4A2, PYGB, RABL6, RALA, RBIS, RBMS1, REEP5, RGS10, RGS2, RNASEH1, RNF125, RNF187, RRAGD, RRP7A, RRP7BP, S100A10, S100A16, S100A6, SCGB3A2,
SDF2L1, SDHB, SDHD, SERPINB6, SLC25A39, SLIRP, SRA1, SRM, STMN2, SURF2, SYNGR2, TAF10, TAGLN2, TCEA1, TEAD4, TEN1, TENT5B, TIMCC, TIMM10, TIMM50, TLE5, TMEM14A, TMEM160, TMEM167A, TMEM171,
TOP1, TOX2, TPBG, TPD52L1, TPST2, TRIP6, TSPO, TSR3, TXNL4A, U2SURP, UBE2M, UBE2S, UCHL1, UGP2, UPP1, URI1, USP44, YBX3, YDJC, YIF1B, YRDC, ZNF593

Set: PMC6987220-41467 2020 14312 MOESM5 ESM.xlsx-P53 Spheres-7 Names TP53
Study: PMC6987220
